Organism: Homo sapiens
Source: Harmonizome dataset HuGE Navigator Gene-Phenotype Associations
Set type: phenotype
Association: gene-phenotype associations by automated GWAS curation
Measurement: genetic association by text-mining

Genes (13):
CXCL8, CYP19A1, GSTT1, ERCC1, GSTM1, GSTP1, FCGR3A, EGFR, KRAS, ERCC2, TNFRSF10B, PIK3CA, XRCC1

Set: Adenocarcinoma, Bronchiolo-Alveolar
